Disease: mulibrey nanism
Species: Rattus norvegicus
Database: Alliance of Genome Resources disease annotations
Description: A syndrome that is characterized by global growth retardation of the muscle, liver, brain and eyes as well as constrictive pericarditis and has material basis in mutations in the TRIM37 gene.
Identifier: DOID:0050436
Synonyms: MUL; mulibrey growth disorder; mulibrey nanism syndrome; muscle liver brain eye nanism; Perheentupa syndrome; pericardial constriction and growth failure
Parent terms: is a autosomal recessive disease; is a syndrome; is a Dwarfism
Evidence codes: IEA electronic annotation

Associated genes (1):
- Trim37 (tripartite motif-containing 37): implicated via orthology, IEA based on TRIM37 (Hsa), Trim37 (Mmu)
